CACNA1A (Homo sapiens): relations recorded in MSigDB transcription factor motif sets

CACNA1A has its expression controlled by EGR1; EGR2; EGR3; EGR4; HSF1; IRF7; JUN; PAX4; RORA; SP1; TP53; ZBTB14.